Broad fingertip
Homo sapiens, Human Phenotype Ontology gene annotations

Increased width of the distal segment of a finger.

Identifier: HP:0011300
Synonyms: Broad fingertips
Parent terms: is a Abnormal fingertip morphology

Genes with this phenotype in their diseases (5):
- HPGD (15-hydroxyprostaglandin dehydrogenase): Isolated nail clubbing (ORPHA:217059, frequent)
- KDM6B (lysine demethylase 6B): neurodevelopmental disorder with coarse facies and mild distal skeletal abnormalities (OMIM:618505, 2/2)
- RAB3GAP2 (RAB3 GTPase activating non-catalytic protein subunit 2): Martsolf syndrome 1 (OMIM:212720)
- SRCAP (Snf2 related CREBBP activator protein): Floating-Harbor syndrome (ORPHA:2044, occasional); Floating-Harbor syndrome (OMIM:136140, 7/9)
- TCF4 (transcription factor 4): Pitt-Hopkins syndrome (OMIM:610954, 2/6); Pitt-Hopkins syndrome (ORPHA:2896, very frequent)
